# MCF10DCIS.COM

Organism: Homo sapiens
Source: Harmonizome dataset Klijn et al., Nat. Biotechnol., 2015 Cell Line Gene Expression Profiles
Set type: cell line
Association: gene-cell line associations by differential expression of gene across cell lines
Measurement: gene expression by RNA-seq

cell line derived from breast (Klijn et al., Nat. Biotechnol., 2015)

High expression (564):
HRAS, DUSP7, CCDC9B, SACK1G, ANXA2P2, SQOR, POLR1G, LAMA3, TNS4, SLC5A10, EOGT, RABGGTA, PLEKHG3, DNAJB12, DGKA, ANGPTL4, ASCC3, PPP1R13L, S100A2, SLC2A9, MICALL1, MTHFD2L, LAMC2, ERCC1, ALS2CL,
TP53I3, AVEN, RAPH1, LAMB3, S100A3, KANK1, C22orf23, PPARD, SEC14L2, MST1R, TBC1D9B, TFCP2L1, ANXA2, PLXNA1, LOC100652925, HR, SDC1, SLC22A5, PYGB, GYS1, SMTN, TRAPPC12, MZF1, C1orf74, CHST3,
PLEK2, MGAT1, TTLL11, TGFA, TIPARP, ABLIM3, LAD1, ITGB4, MAPKBP1, MIR3936HG, RTKN, LOC100289580, COL17A1, FLNB-AS1, DHRS1, PCYT1A, JMJD7, FLII, LOC100132272, LOC100132240, S100A16, CTSC, POLE4, FERMT1, DIAPH1,
TNFRSF10A, TPRA1, CLTB, MAP2K1, TEX2, LYPD3, MAP3K6, CYB5R2, DOCK5, CARD10, ASAP2, AUP1, ABR, SLC9A1, AHNAK2, SLC36A1, ALOXE3, SNORD1C, HERC3, ACOT11, AP1S3, NEDD4, C1orf116, JMJD7-PLA2G4B, PLIN4,
SPTBN5, SFN, FKRP, TMEM40, PREP, ADCY3, KLHL21, WDFY2, PNKP, LOC100131373, EME2, S100A14, TUBA4A, MAPK6, UPP1, ITGA6, PSME4, TMCC1, NT5C1B, SCAF1, MROH6, FRMD4B, PER1, RAI1, ARHGEF4,
MELTF, SAP30BP, FSTL3, IL20RB, OTUB2, MT2A, OSBP2, JOSD2, ARHGEF1, CTSV, PIEZO1, UBR1, GNA15, MIR23AHG, WDR55, ANXA3, ROCK2, ACTN1, LTBP2, TRPV4, MINK1, FAM135A, MIR1307, AGAP11, PRSS12,
TUBGCP4, ABCA12, TRIM47, FAT2, PLEKHG5, SNRPGP15, ABCC3, MAST4, CLMB, SLMAP, ENTPD6, TSACC, CAMSAP2, MAN2C1, BLZF1, SHC1, KLF7, LOC100131132, S100A11, CLSTN1, LOC100506458, NBPF15, SLC20A1, ETF1, PVR,
LOC100131691, TSLIG3A, DDIT4, HARS1, FAM151A, ADAM8, BAG3, ZBED6, RIN1, ZFP36L1, MELTF-AS1, MBOAT2, ADAM15, GNRHR, TMOD3, SNX24, PERP, WNT9A, HACD2, VDR, NNAT, FAN1, SLC26A2, AGTRAP, PERM1,
PRR7-AS1, CLIP4, PANK3, DVL1, MAP3K9, CSNK1G1, PLA2G4B, GOLGA8B, EIF3C, LRFN3, GOLGA8A, MPRIP, TRIM7, ITPR3, TNFRSF10B, DNAJC9, TIPARP-AS1, LTBR, SLC16A3, ARHGDIA, ZFP36L2, SNORD69, UGP2, UMPS, GTPBP8,
THUMPD2, CRYBG1, GALNT18, CD109, BMAL1, ELMO3, LINC01547, OSBPL10, S100A10, RPL23AP64, SRGAP3, SMYD2, DGKE, SLC20A2, CEACAM19, ARHGAP27P1, PLEKHN1, PXN, GPR75, SNORD88B, C2CD2, DCBLD1, ERCC6, PDE12, AVPI1,
ADIRF, PCNX2, LACC1, PXN-AS1, CYFIP1, TXNRD3, CAP1, BIRC6, ACOT7, SLC12A4, RYR3, DHX34, SLX9, PAQR5, DHRS7, PLXNA2, SNORD12B, ADIRF-AS1, MRPL19, KCNN4, G3BP1, LIF, EML2, MFAP3, PRORP,
LRRC8A, SMCR8, CAPS, SDCBP2, MIRLET7BHG, RPP14, SIRPB2, DUSP11, SLC75A1, CSF1R, HSPA4L, ABCC10, MOK, TAB3, OPA3, TUBGCP5, STK17A, CATSPER2, PLSCR3, PLXNB1, SNORD18A, ANKLE2, ZNF732, FADS3, EXOC8,
LPCAT2, ACAD9, RTN4, CEACAM1, RTTN, CLASP1, COL16A1, SNORD14E, SOX9, KRTCAP3, LOC90784, LOC100508782, SNORD101, LENG8, WSB2, LOC100507546, CD276, JADE2, ARF6, UBASH3B, EIF2S1, FAF2, CHKB, SH3TC1, SHQ1,
VASP, HGS, SLC37A2, GSK3A, PITPNM3, CAPN2, SRRM2-AS1, ARHGEF37, NT5E, PDLIM7, ZBTB7A, ZNF526, NAA50, EFNB1, FLNB, ASXL2, PNP, SNORD43, HMOX2, NCLN, CEP170B, DST, ARAP3, UBA6, C3,
MAP7D1, TNIP1, TNK2, SLC30A1, GPAT3, SERPINB8, SLC4A3, TNFRSF25, KLC3, ZDHHC21, ATR, GEN1, PGBD3, RUSC1, MYO1B, ZBTB45, CAMTA2, NF2, ANPEP, ETHE1, DRG2, B3GNT2, PLCH2, PLXNB3, SLC39A13,
LOC729737, B3GNT5, LOC145694, ZNF576, POLQ, SEPTIN9, FBXO22, DLG5, LOC646214, MAPK1IP1L, TIGAR, PKP3, AFG2B, MAT2A, LRRFIP1, NOP9, ECD, DLK2, FANCM, THBS1, ZNF692, MYH15, LIMK2, RPS6KA1, IFFO2,
PICK1, SNORD88C, TGFBR2, FARS2, MYO1E, INF2, JAG1, RAB11FIP5, JAG2, MIR3176, GPR135, FKBP5, PTK6, TGM1, OSBPL5, DDX1, SRPRB, NOP16, FOXN2, ACTRT3, ADPGK-AS1, RAP1GAP2, CA12, CMA1, RANBP17,
CLMP, SYCP2, ITGA10, TGFBRAP1, GREP1, MBD1, PLEKHM1P1, BMAL2, SLC35F6, CDC42SE1, SLC30A6, RPS6KA4, IGF2BP2, ELMOD3, FXYD3, CCDC43, LUZP1, MXD1, VRK2, TSPAN1, HTRA2, ATP13A2, MPP3, PPIP5K1, PDLIM2,
ZBTB38, SERTAD1, HBEGF, KDSR, FN3KRP, CYP27B1, RHOBTB2, APBB2, AP2A1, CDH3, SERINC2, MLKL, PHLDA2, CDCP1, UTP25, LRRC59, UBE3C, NAPRT, LOC100506235, ITGB8, CHKB-CPT1B, DCBLD2, TMEM256-PLSCR3, CSNK1E, TVP23B,
TBC1D2, ADGRF3, CSRP1, PTPRU, AMIGO3, PHLDA3, PLCB3, ITGA3, UAP1, THSD4, SELENOI, SCAMP2, IL4R, AP4E1, LOC100134822, RGS20, FAT1, MAPKAPK3, MIR3064, LHX4-AS1, SFXN1, IRGQ, ZNF598, RASAL1, EGFR,
CCDC93, IL1RAP, GTF3C2, FRMD3, ISG20L2, SH3PXD2A, SLC27A3, ALKBH5, PCDH1, TNFAIP3, LPIN3, LURAP1L, RNF126, NRG4, INPP4B, RASAL2, LZTR1, FURIN, RARS1, HPS5, SNORD75, RGS12, EIF2AK4, NAB1, TINAGL1,
IGSF9, FAS, SPRYD7, MED9, SLC25A37, LIMA1, LETM1, SAMD4A, ABL2, LCMT2, GRWD1, TMEM102, ADPGK, URB2, CAMK2N1, SAP30L-AS1, DUSP14, TOP3A, EFNB2, RPS6KA2, SNORA4, MYO5C, ATPAF2, AMOTL1, IL17RA,
NFIB, CAPN15, STX6, GM2A, ATRIP, GANC, PRKX, SOWAHC, INKA1, C4orf36, ESRP2, HAS3, SNORA63, SFT2D2

Low expression (687):
ZNF700, ZNF136, EMD, OSER1-DT, ZNF440, MAPRE1, FLNA, DDIT3, CBFA2T2, ZBTB22, FMC1, H2AZ2, LOC100507217, ZNF680, ZNF559, CDK5RAP1, CFDP1, ZNF441, FLOT1, ASRGL1, HCFC1R1, LGALS4, ZNF160, ARMCX6, PCIF1,
ENY2, ARMCX3-AS1, MIR3917, ZSCAN2, ZNF302, RPP25, ZNF100, BKGD, ACACB, NECAB3, EPOR, ATP5F1E, SLC25A42, MPLKIP, GPX4, FERMT3, COA1, E2F1, THOC6, ZNF433, CHCHD2, ZNF442, ZNF709, CFL1P1, TTC9C,
ABHD12, COQ5, SDHAP3, ZNF563, ZNF675, CHFR, MSX1, TBC1D15, BCOR, CFAP221, LDAH, NORAD, ZNF14, GALK1, LOC554206, KRABD2, TFR2, MIR639, TMEM258, CHKA, UBL5, DYNLRB1, ZNF91, BLOC1S5, ZNF816,
MYH7B, SNAI3, H3C2, ANXA2R, COLEC11, PFDN5, PIANP, FER1L5, URB1-DT, HINT2, CASTOR3P, VIL1, AIP, AARS1, RPA3, IQUB, HDAC5, ARMCX3, PXMP4, CCDC34, RASA4B, IFT52, CTDSP2, ORAI2, LOC100506354,
UQCRHL, NINL, COMMD7, WBP11P1, KLC4, MIR611, STMN1, TMEM116, POLR2K, LOC646999, SEM1, ZMYM3, DNAJC14, PSME2, RPL36A-HNRNPH2, COA5, COX7B, ZNF738, ZNF844, LINC00938, BET1, TLR9, C2, STAG3, RNF138P1,
TAF9B, CNBD2, LINC00910, BBOF1, CNNM3-DT, ERP29, PPIA, MYADM, ZDHHC4, RPL22, TP53INP2, EXOC3-AS1, TMEM60, ZNF16, ODAD4, CDK2AP2, CLIC2, KLHDC8B, PSPH, TBX10, BANF1, BMF, E2F8, CUL4B, SNHG32,
MAN1B1-DT, GNAS, ZNF181, TSPAN18, LOC400099, TRIM6, RASGRP4, ZNF85, ZMYND10, CHRM4, LIAT1, NUDT1, RALA, MARCKSL1, PDCD4-AS1, PSMA2, SLC12A7, PIPOX, TTC28-AS1, HNRNPH2, TIGD1, LZTFL1, LOC100287896, ZNF701, SLMO2-ATP5E,
BTBD18, LOC100507599, RAD21, MRPL49, ZNF514, FUT2BP, ZNF726, PFDN4, FRAT1, PBX2, RPS10-NUDT3, COX14, RNF5P1, HBP1, LRRC20, SPACDR, HSP90B3P, DPF2, DNMT3B, CATIP, SEC16B, NDUFB3, MEI1, EIF2AK1, IFI6,
MAP3K12, PCOLCE-AS1, ILF3-DT, MAPK3, UQCRH, OSER1, SWI5, LOC100128288, ZNF699, ZNF493, COXFA4, MIR9-3HG, ZNF93, SNRPE, KLHL35, UQCC2, ZNF426, SEPSECS-DT, KLHDC3, UPB1, GNL1, PPIP5K2, TRIM52-AS1, UQCC1, LSM5,
ABHD4, ANKMY2, SIAH1, TRAF1, IQGAP2, PSMD10, CDK19, FIBP, UQCRB, CAMTA1, CNPY3, KMT2E, SUMO1, H2AC11, ZNF273, MEAF6, MRPS18B, PDE4A, ADCY10, THEMIS2, ZNF320, NRF1, CETN3, LOC100289097, COX5B,
RB1CC1, ZNF439, PPT2, ZNF564, PRCP, TRIQK, USP11, LAMTOR4, PDK2, H2AC17, ACAT2, HPDL, SELENOF, IFIT1, LOC100507547, CEP57, STAG2, MRPS21, C6orf120, MOSPD3, SPATA9, PCMTD2, IST1, FGFR3, ZNF3,
GDF11, ASTN2, CTH, RPS17, ADAM22, ATP5MF, SUMF2, ZNF853, TTC3P1, LOC100507437, MYL6B, TAX1BP1, AUTS2, PSME1, NCKAP1L, MDS2, BRD3, BSCL2, ACHE, WDR70, EPHA10, LOC100093631, GON7, RTN3, VMA22,
ATF3, ABCG5, CNN1, WIPI2, KANSL3, EEF1G, COX7C, AVIL, PPT2-EGFL8, NR4A1, PRKAB1, NKD2, CENPW, ZNF850, ZRANB1, LCK, RASA4, TAF6, ZNF140, LHPP, AGBL2, ZNF34, LOC100129924, POLR2G, LINC00339,
C10orf143, AAMDC, GGH, HOXB7, IFT25, LOC441242, ZBTB12, SEPHS2, UAP1L1, TNFRSF14, RTF2, ATP5MC2, PRPF6, COX6A1, GANAB, SARNP, NDUFA5, STEEP1, JDP2, DDAH2, RAD9A, HERPUD1, ZNF627, SLC1A4, DVL2,
ACVR2B-AS1, TTYH2, UBB, TPRN, SUB1, ALKBH7, SMIM45, ING4, CDK4, CTBP1-DT, C11orf71, FAM76B, TERT, DNAL1, COX8A, MRPL13, AUH, NT5C3A, MAGEF1, ZNF358, SLC11A1, TRAFD1, ZNF137P, ELF2, LOC100507501,
C8orf44, CKS1B, SAP18, WDR88, LSM3, VTN, ATP8B2, CBX3, LOC100505932, DSN1, SNAI3-AS1, LINC01530, PGM2L1, PHF14, HSD17B11, RHEBL1, SRP9, CYBA, CARHSP1, SMIM14, VPS37D, NDUFB6, ITGB3BP, CEP70, MRPL2,
CHMP4B, DNASE1, SNRPC, ITGA7, RAB33B, ARL3, GTSE1-DT, RND2, BBS10, GPBP1, ATP5MF-PTCD1, MIR632, HLA-G, ACBD7, OTUD5, RHBDD2, CD72, GMDS-DT, ST7, C12orf76, DNAJB13, TIPE1, ABI2, UBAC2-AS1, SF3B2,
IFT22, COX6C, NDUFA12, MSRB1, ZNF808, HTATSF1, ATP5F1EP2, MAP4K1, NAALADL1, POT1, MUC3A, RCN3, GUCY2C, CATSPERD, COX7A2, TIGD7, DNAI7, IDH1-AS1, HNRNPA1P10, HSD17B14, NDUFB11, CETN2, FOXJ3, IFT140, THRA,
TNNC1, IGFALS, ASPNAT, MTF2, PNMA2, GALNT12, PALD1, SEC61G, LSM8, HSP90B1, SUMO2, HSPA5, FAM220A, NDUFA6, MRPL51, ABCD4, HMGB1, RNF5, MMAB, MTAP, PTGR2, CKS2, CSTPP1, UCP2, VBP1,
ZNF816-ZNF321P, TMEM151A, LIMS2, MGA, PYCR1, LIPT2, LOC100507577, SRSF9, HLA-A, TMEM106B, SLC2A4, TRAM2-AS1, RPL31, CERS4, PIWIL4, CENPH, P2RX6, ZNF250, ATF4, MATK, ZBTB26, GLRX5, CFD, ZNF681, NDUFC2,
IFT81, RFLNB, HNRNPH3, ZBTB14, KMT2C, ERGIC3, MAGOH, ZSWIM3, NDUFB1, BRD3OS, MAGT1, ARL2-SNX15, MAP1LC3B2, NDUFB9, ZNF506, NFYB, FAM120C, SLC25A23, ZNF10, ST7-AS2, ZNF2, C9orf152, TBL1X, ROM1, CCNB1IP1,
ALDH2, KMT2E-AS1, HMGCS1, CCDC74A, CBY3, TRIM72, LYSET, NSMCE2, CHCHD3, TRIM24, ACSBG2, RPS10, ZNF468, TXNDC12, HNRNPC, ZFAND6, DACT3, EFCAB7, HLA-H, PPP2R5D, LOC148413, HACL2, TECR, IFT38, SELENOK,
PNKD, TTC16, GSR, ORMDL3, NDUFA1, SLC9A3-OT1, LOC283887, GATC, CHAC1, RPS2, LINC01144, MAF1, SCCPDH, B9D1, SP3, ZNF254, DNTTIP1, AMIGO1, CERT1, PCSK4, OTUD6B-AS1, LOC100129518, PIGK, ELOVL5, TMC3,
ZNF266, RPN2, BUD31, PET100, OLFM2, LOC100289098, SLC44A4, LOC653739, RENBP, TMED2, ACTR6, FUT4, ATP5MG, CNPPD1, ZNF28, MERTK, HMGN1, JUND, SLC12A5, ALDH6A1, KDM7A-DT, ZNF821, MAK, NR1D1, ZNF138,
TBX21, KCNMB4, NUDT3, PRKRA, FCHO1, CALR, TSLIG1, CTHRC1, ZNF846, ATP5MJ, DEPDC5, SCAMP1-AS1, TCEA2, OSCP1, ANKS1B, FLNC, SLX1A, HMGCL, BBS1, ZFAND2A, PAXIP1-DT, FTL, RALY, MAGOHB, OLMALINC,
TIMM10, MAP1LC3A, VWA1, PATL1, HMGB2, AIFM1, INTS4, SOD1, ZNF385C, SYNRG, FUNDC1, DBP, AXIN2, ZNF32, LAMB2P1, PLTP, RNASEH2C, MAGED2, ARHGAP44, ZCRB1, C1GALT1C1, MRPS17, MCMDC2, CRAT, CRYZL1,
TSPYL4, MICOS10, DNAJC25-GNG10, ATXN7L3B, KGD4, TMOD1, AK7, KIF2C, ADM2, H2BC17, MDK, LOC100134091, UXT, B3GNT1, ZBED8L, RAD17, PDCL, ZNRF1, ZNF487, DNM1, GNG7, SSBP3, ZNF768, PSMB3, LOC648987,
TP73, MTCP1, PRDX3, PHF1, BTF3L4, SLX1A-SULT1A3, MAD2L2, CRNKL1, HVCN1, ZNF12, NRM, THBS2
